GO term: cell fate determination
Species: Bos taurus
Database: Gene Ontology annotations
Description: The cellular developmental process involved in cell fate commitment that occurs after cell fate specification, in which a cell is irreversibly committed to a cellular developmental fate which is heritable on cell division.
Identifier: GO:0001709
Parent terms: is a cellular developmental process; part of cell fate commitment
Child terms with annotated genes: myoblast fate determination (1); muscle cell fate determination (1); cardiac cell fate determination (2)
Aspect: biological process
Evidence codes: IEA electronic annotation; ISS sequence or structural similarity

Genes annotated directly (2):
- GATA3 (GATA binding protein 3): involved in, ISS
- NOTCH3 (notch receptor 3): involved in, IEA

Further genes annotated to more specific terms (4):
MEF2C, SOX17, MESP1, MYOD1
